Organism: Homo sapiens
Source: HGNC gene groups

Members (6):
- OCA2 (OCA2 melanosomal transmembrane protein)
- SLC13A1
- SLC13A2
- SLC13A3
- SLC13A4
- SLC13A5

Gene group: Solute carrier family 13 (SLC13)
References: PMID:23506872.
Identifier: HGNC group 2165
Parent terms: subgroup of Solute carrier families (SLC)
